Relations of Homo sapiens HOXD8 in curated interaction databases, through Pathway Commons

HOXD8 interacts with ANXA7 (IntAct/BioGRID) [PMID 21900206]; ARFGAP1 (IntAct) [PMID 12519790]; BAIAP2 (IntAct/BioGRID) [PMID 32296183]; CDKN1A (IntAct/BioGRID) [PMID 21900206]; HMGB1 (BioGRID) [PMID 8890171]; HTR1A (IntAct) [PMID 12519790]; IFNA10 (IntAct) [PMID 33179750]; LDLRAP1 (IntAct/BioGRID) [PMID 32296183]; NCK2 (IntAct/BioGRID) [PMID 32296183]; PFDN1 (IntAct/BioGRID) [PMID 21900206]; RCC1 (IntAct/BioGRID) [PMID 21900206].